Organism: Saccharomyces cerevisiae
Source: YeastEnrichr library GO Biological Process 2018
Set type: genes annotated to a Gene Ontology biological process

Genes (9):
ARP4, CHL4, CSE4, CTF13, MIF2, MTW1, SCM3, SGT1, SKP1

Gene list: kinetochore assembly (GO:0051382)
